Disease: retinitis pigmentosa 10
Species: Danio rerio
Database: Alliance of Genome Resources disease annotations
Description: A retinitis pigmentosa that has material basis in mutation in the IMPDH1 gene on chromosome 7q32.
Identifier: DOID:0110388
Synonyms: RP10
Parent terms: is a autosomal dominant disease; is a retinitis pigmentosa
Evidence codes: IEA electronic annotation

Associated genes (2):
- impdh1a (inosine monophosphate dehydrogenase 1a): implicated via orthology, IEA based on IMPDH1 (Hsa)
- impdh1b (inosine monophosphate dehydrogenase 1b): implicated via orthology, IEA based on IMPDH1 (Hsa)
